# transcription factor TFIIH holo complex binding

Organism: Homo sapiens
Source: Gene Ontology annotations
Aspect: molecular function
Evidence codes: IDA direct assay

Binding to a transcription factor TFIIH holo complex.

Genes annotated directly (1):
- WHR1 (winged helix repair factor 1): enables, IDA PMID:39353615; IDA PMID:39547228; IDA PMID:39547229

Identifier: GO:0062058
Parent terms: is a protein-containing complex binding
